Organism: Homo sapiens
Source: Orphanet rare diseases and associated genes

Associated genes (1):
- HADHA (hydroxyacyl-CoA dehydrogenase trifunctional multienzyme complex subunit alpha): disease-causing germline mutation(s), PMID:28515471

Disease: Acute fatty liver of pregnancy
A rare, severe complication occurring in the third trimester of pregnancy or in early postpartum period bearing a risk for perinatal and maternal mortality and characterized by jaundice, rise of hepatic injuries and evolving to acute liver failure and encephalopathy.
Identifier: ORPHA:243367
Parent terms: is a Rare parenchymal liver disease; is a Rare disorder related with pregnancy, childbirth and puerperium
